Chromosome 15
Rattus norvegicus, miEAA, miRBase Chromosomes mature

microRNAs (26):
rno-miR-124-3p, rno-miR-124-5p, rno-miR-1297, rno-miR-17-1-3p, rno-miR-17-5p, rno-miR-18a-3p, rno-miR-18a-5p, rno-miR-19a-3p, rno-miR-19a-5p, rno-miR-19b-1-5p, rno-miR-19b-3p, rno-miR-208a-3p, rno-miR-208a-5p, rno-miR-208b-3p, rno-miR-208b-5p, rno-miR-20a-3p, rno-miR-20a-5p, rno-miR-320-3p, rno-miR-320-5p, rno-miR-3546, rno-miR-598-3p, rno-miR-598-5p, rno-miR-6320, rno-miR-759, rno-miR-92a-1-5p,
rno-miR-92a-3p
